Organism: Mus musculus
Source: RegNetwork

Targets (14):
Brca1, Ybx3, Ciita, Cers2, Chd4, Zdhhc16, Rai14, Ercc8, Tle6, Meis1, Asb12, Zfp292, Rbm39, Zdhhc6

Regulator: Hoxa2 (homeobox A2)
